Organism: Homo sapiens
Source: ChEA3 tissue library, colon
Content: genes co-expressed with the factor in samples of this tissue

Co-expressed genes (300):
ZNF408, EXOSC5, SNAPC2, KLF10, RPUSD1, MRPL43, PPAN, POLR2E, ADRM1, DDX49, SNU13, DDX41, POLR2I, UBQLN4, DYNLT2, EWSR1, PRPF19, KXD1, WDR18, CLPTM1, YDJC, SLC75A1, DDX20, MSL2, PAM16,
MRPL11, TSSC4, C1orf52, DDX12P, METTL26, SCAF1, ZBTB45, COA4, TBP, PSMD4, RTL8A, PIK3R2, MAPKAPK3, GARIN5A, RNF25, STOML2, HAUS7, DCAKD, BORCS8-MEF2B, EMC4, UBALD1, METAP1, GTF3C5, RANBP3, PIN1,
RRS1, ARL6IP6, MRPL34, TTLL4, GPANK1, CDK9, NDUFA7, SBDSP1, GTF2E1, MIF4GD, ZNF232, RPP25L, NDUFC2-KCTD14, DHX16, DR1, RIN1, PDCL3, NDUFB11, CDPF1, BOLA3, NABP2, BABAM1, ZNF687, BLOC1S4, EIF2B1,
RBX1, WRAP53, JMJD8, REEP4, PEX14, PSMD8, AC004980.7, SPRTN, NDUFB10, MTLN, XRCC1, NOL7, SAAL1, ATAT1, RAD23A, PFN1, NELFE, MRPL2, PPIH, COPE, ATP6AP1, TIMM8A, ZBTB17, CPSF4, CAMTA1,
C19orf53, ORC3, EXOSC3, PEX16, EIF4EBP1, USB1, DGUOK, NDUFA3, ABHD14B, B3GAT3, OTUB1, POLR2F, ZNF576, KDELR1, TMEM69, COMMD10, RP11-77K12.1, OGFOD1, MRFAP1L1, LRRC24, RPP38, RP11-196G11.1, GSS, TBCB, CHCHD5,
ATP5PF, SLC29A3, MSTO1, RP11-561C5.4, ABCC11, CHAC2, POMK, GATB, NDUFB6, SARNP, SURF6, TBCA, PSMD10, INTS4, AUP1, TMEM70, FSAF1, CAAP1, IQSEC2, C20orf96, CHMP6, DPY19L2P3, COMMD7, POLE2, BRK1,
RP11-20I23.3, TMSB4XP4, CTC-487M23.8, MED16, MRPL12, ATF1, C10orf95, UBE2I, PIP4K2C, BBS1, PBDC1, MTRR, PEX39, LYPLA2, REXO4, METTL13, WDR83OS, CENPM, ZNF691, NAA16, FLYWCH2, ECD, TMEM161A, PPP1R7, NDUFS5,
ANAPC10, FARS2, SDAD1, TMEM143, AC241585.1, COPS7A, STX5, FABP5, DUS3L, SNRNP40, PLPBP, STK16, MORN2, DYNLRB1, DAD1, RP11-26J3.4, SF3A2, EMC6, AKT1S1, CCNT2, DTNBP1, MPV17, POLR2K, TMUB1, SF3B5,
LSM6, C2orf76, RPTOR, RPA3, RPS28, GALT, CH507-9B2.1, C1orf74, ABHD8, PIN4, CHLSN, CWC22, FLAD1, ATP5MF, RFC5, WASH3P, MYC, COX6C, CCDC159, TRIB1, OSGIN1, F8A3, ZNF282, UBE2L5, PIGF,
COMMD5, COPS5, CARD19, CMTM7, OST4, NUP62, C14orf119, COG1, RABGGTA, RNF5, UBE2C, AL358852.1, GPN3, TECR, SNX8, RP11-371E8.4, HSBP1, MRPL36, ZFPL1, E4F1, NHP2, UBE2E2, SPA17, RP11-80H5.5, PSMB6,
PPDPF, DPM2, SH3BGRL3, TRIM32, PRSS3, LLPH, ATP23, NDUFA8, EEF1E1, AK8, PLPP6, ENY2, GNG5, RBIS, C1orf210, YIPF2, HCFC1R1, DRAP1, ZNF696, TRIP4, LMAN2L, AC011513.3, COPZ1, UBL4A, AIFM2,
UBE2L3, PMF1-BGLAP, TMEM230, RP11-474G23.1, SLC25A15, RP11-849H4.2, SPATA2L, NPHP3-ACAD11, TMEM134, NDUFB4, ADGRF3, JOSD2, AC104532.2, CHTF18, RGS10, TSLIG1, SIRT7, TICAM2, CDCA3, C1orf174, CKS1B, NAA38, SUPT3H, RPF1, NDUFA12

Transcription factor: ZNF574 (zinc finger protein 574)
